Organism: Rattus norvegicus
Source: miEAA, miRBase Seed family mature

microRNAs (1):
rno-miR-3595

microRNA set: UGGAUUU
